# 15989693-Table1

Organism: Homo sapiens
Source: Harmonizome dataset GeneSigDB Published Gene Signatures
Set type: PubMedID
Association: gene-PubMedID associations by PubMedID of publication reporting gene signature
Measurement: association by data aggregation

Genes (13):
MMP12 ARAF MMP10 CTSS CTSC SERPINB3 ELANE MMP11 MMP13 CTSL CDH3 SERPINB9 CTSF

Study: PMID:15989693
Link: http://genesigdb.org/genesigdb/signaturedetail.jsp?signatureId=15989693-Table1
